# orthokeratosis

Organism: Mus musculus (genes given as human orthologs)
Source: Harmonizome dataset MPO Gene-Phenotype Associations
Set type: phenotype
Association: gene-phenotype associations from phenotyping studies of knockout mice
Measurement: association by various assays depending on phenotype

thickening of the stratum corneum of the epidermis (hyperkeratosis) with non-nucleated keratinocytes retained in this layer (Mammalian Phenotype Ontology, MP_0009675)

Genes (11):
- CST6 (cystatin E/M)
- CTSV (cathepsin V)
- DGAT2 (diacylglycerol O-acyltransferase 2)
- FLG (filaggrin)
- FOXP3 (forkhead box P3)
- ITGB2 (integrin subunit beta 2)
- LAMC2 (laminin subunit gamma 2)
- LMNA (lamin A/C)
- SCD (stearoyl-CoA desaturase)
- TMEM79 (transmembrane protein 79)
- TTC7A (tetratricopeptide repeat domain 7A)

Link: http://www.informatics.jax.org/searches/Phat.cgi?id=MP:0009675
